# PMC5364060-NIHMS808256-supplement-supp table1.xlsx-ST1b-G2M Pathways Up - Genes-MTORC1 Signaling

Organism: Homo sapiens
Source: Enrichr library Rummagene signatures
Set type: gene sets mined from supplementary tables of open-access papers
Resource: https://rummagene.com/

Labelled up (43):
TMEM97, ATP6V1D, STARD4, ACTR3, SYTL2, GMPS, IMMT, NUP205, ERO1A, AURKA, ACACA, DHFR, HMGCR, TXNRD1, SSR1, GCLC, FDXR, ELOVL5, UBE2D3, G6PD, GSR, NUFIP1, HSPD1, ITGB2, TPI1,
GBE1, PITPNB, TFRC, ATP2A2, RAB1A, PLK1, ADD3, CCNG1, GSK3B, DHFR2, PSMC6, ACTR2, ACSL3, CDKN1A, BUB1, PIK3R3, RRM2, EPRS1

Study: PMC5364060
